increased pituitary gland weight
Mus musculus, Mouse Genome Informatics, Mammalian Phenotype annotations of single-gene genotypes

greater than average weight of the compound gland suspended from the base of the hypothalamus

Identifier: MP:0008939
Synonyms: increased pituitary weight
Parent terms: is a enlarged pituitary gland; is a abnormal pituitary gland weight

Genes whose perturbation gives this phenotype (4):
- Cdkn1b (cyclin dependent kinase inhibitor 1B): Cdkn1b<tm1Kin>/Cdkn1b<tm1Kin> PMID:8646779
- Drd2 (dopamine receptor D2): Drd2<tm1Low>/Drd2<tm1Low> PMID:9247267
- Prl (prolactin): Prl<tm1Hmn>/Prl<tm1Hmn> PMID:9724019
- Wwox (WW domain-containing oxidoreductase): Wwox<tm1Ria>/Wwox<tm1Ria> PMID:18487609
